ZNF705A (zinc finger protein 705A)
Homo sapiens, ChEA3 tissue library, retina

Content: genes co-expressed with the factor in samples of this tissue

Co-expressed genes (300):
SLC9A7P1, P2RX6P, P2RX6, SSC5D, GALNT16, BMS1P16, PCDHGA7, RPS6KA2, ODAD3, CPA5, RP11-544O24.2, MYLK2, PCDH10, KCNK2, FAM167B, LIMS2, ADAM23, LOC440461, AGTR1, BEX1, CDH18, IQCJ-SCHIP1, RP11-443P15.2, RHOJ, KCNMA1,
EDN1, CPA3, ENTREP2, PRR29, FN1, WDR64, RPL36AP40, RP11-5P18.10, HGSNAT, SDC3, RP11-1281K21.1, ARHGAP6, PLSCR5, GOLGA8Q, SP140, RP11-100G15.7, MEGF6, THY1, SYNC, MTX1LP, DLX5, SLITRK3, CCDC92, FKBP9, HTATSF1P2,
SPOCK1, BANK1, LIMK1, SERPINB12, ADGRB2, KLF2, SHC3, FAM20C, PCDHGA9, KATNAL1, NTF4, ANKRD20A9P, PNMA2, ZMIZ1, RP11-350J20.9, CBLN3, ARHGAP22, CHRDL1, NUMBL, CTD-2021A8.3, TMEM255B, SFRP1, SPRED3, C1QTNF2, ABC13-48559800H2.1,
FOXS1, NRP1, HTR1D, CIMAP1D, TAGLN, XXBAC-BPG248L24.12, HSF2BP, RP11-84C10.1, FMNL1, MYLKP1, HHIPL2, TCAF2P1, AC005077.14, GS1-44D20.1, CDH10, ADGRL4, GIPC2, KRT81, RP1-272E8.1, TRIM46, NXPE3, TGFB1I1, RP11-550F7.1, PAPPA, GLIS1,
FOXC2, GAS6, SLC26A4, CRIP2, TLX2, GCNT1, SIM2, NAV1, MMP2, SIRPG, PCDHGC5, RP11-989E6.13, PTCHD4, HMCN1, RP11-730A19.9, GDF6, DYSF, KLHL5, OLFML2A, SPOCD1, AC003006.7, IFITM10, HS3ST1, MUSK, ZNF603P,
IBSP, HEG1, C1orf54, CCR7, HSPA12B, XKRX, ADAM19, CMKLR2, SRSF9P1, ASIC5, CAMK1G, DGKA, KIFBP, ADAMTS14, SH2D1A, PTGER4P2, SLC4A3, RP11-241F15.1, RP11-114F3.2, RP11-761N21.2, CFAP45, TMPRSS7, HLA-DMA, HSPB1P1, FAM167A,
LPCAT2, CCDC54, ZP3RP, PSMD4P1, ADAMTS15, FBN1, AC234582.2, CCDC190, EHD2, FRG2, RP11-426L16.10, OPN3, TRIOBP, GBP1, HSD11B1L, INKA1, AC096582.9, IFNA13, DAB2, PDLIM7, RUNX2, ANAPC15, PPIAP19, TMEM156, SLC60A2P1,
MICOS10P3, FOXE1, ATP10D, PNPLA7, KCNIP3, KRTAP2-2, NLRP1, OTOGL, RP11-201K10.3, PCDHGA11, RP11-241F15.7, RP11-97C18.1, SEMA6B, ZNF890P, SSX6P, CYS1, TNFRSF10D, MYL9, DHRS4L2, RASA4DP, CCDC80, MTND2P25, ERCC6, ATOSB, RTL8C,
KRT28, UCHL1, LL0XNC01-116E7.4, ATOH8, FAM166AP6, PFKFB1, RP5-926E3.1, TPM1, ACE, RP11-540D14.8, OR8I4P, CRHBP, CTC-312O10.2, LL0XNC01-220B11.1, MED28P4, OR4C9P, PPIAP17, RP11-180I4.1, RP11-429G17.2, RP11-459D20.1, CTXN1, CSPG4, LACTB, AC091493.1, SNX18P26,
CPA4, KIR2DS5, VCAN, ATP10A, RP11-451G4.2, TSPAN2, AC079907.1, CTB-147N14.7, CTD-2526L21.2, KRTAP13-3, RP1-197J16.1, RP11-1325J9.1, RP11-325M4.2, ELOCP13, TRAPPC2P7, USP9YP22, RP11-486A14.1, ARL4C, FBXL7, MAMSTR, RP11-382B18.3, RP11-317B7.2, RP11-364P2.2, OR11H12, NRK,
PRUNE1P1, SLC25A18, AC009518.2, CST12P, VN1R33P, MTCO1P7, FAP, TRAM2, MYL6, HSFY7P, HSFY8P, PNPLA4P1, RP11-219H23.2, RP11-485B17.5, RP4-655L22.5, TSPY25P, LAMA4, ETHE1, AMIGO2, FASLG, SERPINA13P, MTATP6P22, OR10T1P, STC1, MTND1P8,
ANKRD1, EBF2, ETV2, ITGA5, CGB3, CLCA3P, FAM9A, RP11-340E6.1, SAMD9L, SPANXN2, NEXN, MTND2P8, ADRA1B, NGF, OR51Q1, GLYATL2, BP-21264C1.1, MTND4LP24, MTCYBP22, COL13A1, OR8K4P, RP11-450H5.4, ABC7-42404400C24.1, CCN3, AC139712.2
